B-WICH Complex Positively Regulates rRNA Expression
Homo sapiens, Enrichr library Reactome Pathways 2024

Set type: genes taking part in a curated pathway
Resource: https://reactome.org/download-data

Genes (59):
ACTB, BAZ1B, DDX21, DEK, EP300, ERCC6, GSK3B, H2AB1, H2AC14, H2AC18, H2AC20, H2AC4, H2AC6, H2AC7, H2AJ, H2AX, H2AZ2, H2BC1, H2BC11, H2BC12, H2BC12L, H2BC13, H2BC14, H2BC15, H2BC17,
H2BC21, H2BC26, H2BC3, H2BC4, H2BC5, H2BC9, H3-3A, H3C15, H3C8, H4C1, KAT2A, KAT2B, MYBBP1A, MYO1C, POLR1A, POLR1B, POLR1C, POLR1D, POLR1E, POLR1F, POLR1G, POLR1H, POLR2E, POLR2F, POLR2H,
POLR2K, POLR2L, SF3B1, SMARCA5, TAF1A, TAF1B, TAF1C, TAF1D, TBP
